GO term: bacteriocin transport
Species: Escherichia coli K-12
Database: Gene Ontology annotations
Description: The directed movement of a bacteriocin into, out of or within a cell, or between cells, by means of some agent such as a transporter or pore. Bacteriocins are a group of antibiotics produced by bacteria and are encoded by a group of naturally occurring plasmids, e.g. Col E1. Bacteriocins are toxic to bacteria closely related to the bacteriocin producing strain.
Identifier: GO:0043213
Parent terms: is a nitrogen compound transport
Child terms with annotated genes: colicin transport (2)
Aspect: biological process
Evidence codes: IBA biological aspect of ancestor; IEA electronic annotation; IMP mutant phenotype

Genes annotated directly (6):
- cirA (Fe-catecholate outer membrane transporter CirA): involved in, IEA
- ompF (outer membrane porin F): involved in, IEA
- tolA (Tol-Pal system protein TolA): acts upstream of or within, IMP PMID:8416897 | involved in, IEA
- tolB (Tol-Pal system periplasmic protein TolB): acts upstream of or within, IMP PMID:9701827
- tolQ (Tol-Pal system protein TolQ): acts upstream of or within, IMP PMID:17222427; IMP PMID:2651401 | involved in, IEA; IBA
- tolR (Tol-Pal system protein TolR): acts upstream of or within, IMP PMID:17442676

Complexes and other annotated entities (1):
- Tol-Pal cell envelope complex: involved in, IEA

Further genes annotated to more specific terms (2):
tonB, fepA
